Organism: Danio rerio
Source: FishEnrichr library GO Biological Process GeneRIF
Set type: genes linked to the term through PubMed papers that mention both

Genes (11):
- bmp4 (bone morphogenetic protein 4)
- tbx2b (T-box transcription factor 2b)
- tbx2a (T-box transcription factor 2a)
- bmp16 (bone morphogenetic protein 16)
- 192346
- bmp2a (bone morphogenetic protein 2a)
- sox9b (SRY-box transcription factor 9b)
- bmp2b (bone morphogenetic protein 2b)
- prune2 (prune homolog 2 with BCH domain)
- etv5a (ETS variant transcription factor 5a)
- etv4 (ETS variant transcription factor 4)

Set: retinoic acid receptor signaling pathway (GO:0048384)
